Macular dystrophy atypical vitelliform
Homo sapiens, Enrichr library Rare Diseases AutoRIF ARCHS4 Predictions

Set type: genes associated with a disease
Resource: https://amp.pharm.mssm.edu/geneshot/

Genes (200):
FOXM1, U2AF2, ACP4, MAN2C1, PRRC2B, CHTF18, TAF15, ABL1, E4F1, P4HB, PRRC2A, RECQL4, EIF3B, PRR12, SMG5, FAAP100, BAG6, PKMYT1, TIGD5, NCAPH2, LRP5, MBD3, HNRNPL, CLUH, LENEP,
PHRF1, CARM1, DGCR8, DNM2, LZTR1, SYMPK, RTEL1-TNFRSF6B, XAB2, POLD1, ATN1, GCN1, HIRA, CCDC57, POLRMT, DHX37, CIMAP1A, DDX54, SCRIB, LRRC14, CIMAP1B, INF2, POM121, CBS, POM121C, REXO1,
KHSRP, NELFB, NTN3, PKD1P6, NOP9, SRRM2, JMJD8, INTS1, HEXIM1, UBR4, SSRP1, ANAPC2, ILF3, CABIN1, RTEL1, MTA1, TRAF7, TNRC18, FUS, SF1, FBXL19, HDGF, ZBTB12, PRKCSH, SUPT6H,
PRPF19, DOT1L, FZR1, CAPN15, PRPF8, LRFN4, MCM3AP, INPPL1, ZNF768, KDM5C, DAZAP1, DUS1L, MROH1, GATAD2A, SBF1, MST1, NOC2L, MCRIP2, AC004980.7, CSNK1D, GGCX, RNF40, DDX11, C8orf82, UPF1,
PCNX3, GGA3, BRAT1, CCAR2, ACIN1, TRIM28, PKD1P1, REPIN1, VARS1, DCAF15, SLC29A2, LMNB2, WASH5P, SNRNP70, EIF4G1, HNRNPUL1, TRIM41, NUP210, NCOR2, ZNF629, TAOK2, RAB11FIP3, CDT1, RP11-958N24.1, NEURL4,
SMPD4, BOP1, RCC2, ATXN2L, CCDC85C, LRRC24, CLASRP, STRN4, EEF2, INCENP, DMPK, OR6L2P, PSMD3, SLC34A3, RNF224, CPSF1, SRCAP, RPTOR, SLC33A2, MAZ, ZNF646, CAD, WFIKKN1, KAZALD1, AKT1,
ZNF446, ARHGDIA, ERF, TRRAP, AJM1, ZC3H7B, MYBBP1A, KMT2B, TONSL, STK11, ZNF865, CIC, HCFC1, ZNF276, BTBD2, SCAF1, NUMA1, GANAB, SETD1A, EME2, PIEZO1, PPP6R1, MLST8, SRRT, SLC25A10,
CHERP, ARFGAP1, UBTF, MOGS, PTBP1, FSCN2, RCE1, CACTIN, RAVER1, GAK, NPLOC4, IFFO1, LONP1, SF3A2, GLI4, LENG8, POLR2A, SLC38A10, CPSF7, TMEM259, CNOT3, EPN1, ATAD3A, SLC4A2, ACADVL
